Midbrain, sensory related
Mus musculus, Enrichr library Allen Brain Atlas

Set type: genes expressed above or below the brain average in a brain structure
Resource: http://www.brain-map.org/

Up-regulated or higher (301):
Tes, Gpam, Casp2, Cplx3, Tktl2, Edn2, Slc47a1, Igfals, Ugt3a1, Ube2e1, Atp7b, Uba1, Tceal7, Chrna9, Ankk1, Cecr2, Gipc2, Or9q1, Aloxe3, Prps1l1, Dock11, Nfkb2, Fam3b, TRIM6-TRIM34, Slc16a3,
Actbl2, Or4n5, Ninl, Casp4, Adh4, Kcng2, LOC102723899, Pgc, Csf2ra, Nherf4, Phldb2, Crygd, Kdm4d, Sh2d4a, Nmu, Rhoc, Edn1, OR3A3, Or52d1, Crygc, Zfp800, Tpd52l1, Cxxc4, Fbxl7, Msr1,
Irgc, Clec4g, Gins2, Dclre1c, Or6a2, Catsperb, Fsip1, Smc4, Mrgprx3-ps, Pcdhb5, Crybb2, Impdh1, Tmem39a, Ripor3, HIST2H2BF, Lcn6, Or1b1, Hgd, Slc25a29, Casp8, Otx2, Ahnak, Nkain3, Tigd2, Slc67a1,
Ccl25, Rhbg, Or8i2, Cib1, Ppp1r35, Or56a3, Znrf4, Slc6a12, P2rx2, Tlcd2, Pals2, Krt14, Fcgrt, Slc2a2, Fat4, Atpsckmt, Tlr9, Amhr2, Vezf1, Atm, Aqp2, Ankrd44, Anxa1, Fgf23, Tbpl2,
Riiad1, Mei1, Or6n1, C11ORF88, Or9a2, Mrc1, Itga8, Gnb1l, Vax1, Sirt1, Cop1, Rhcg, Cd209b, OR1S1, Cnot6, Gabrr2, Ddb2, Or13j1, Yars2, Id3, Wdfy4, Txndc8, Naa50, C2ORF61, Serpinb12,
Tchhl1, Or6s1, Adamts9, S100a6, Ankrd1, Nfkbil1, Hoxd4, Gbp2, Ccr8, Gabrr1, Stx3, Ephx3, Tacr2, Ptpn13, Hmgcll1, ZNF780B, LOC102723903, Lipc, Itgad, Tpbg, Pfas, Nid1, Slc6a20b, Lman1l, Krt36,
Slc2a9, MRGPRX4, Sox17, Myo1h, Taar6, Ildr1, C14ORF93, Pex7, Pfkfb1, Sema3f, Sox6, Lrrc19, Hyal4, Krtap15-1, C2cd4c, Las1l, Kirrel1, Pabpc4l, Dydc1, Oplah, Nt5c2, Depdc1b, Srd5a1, Vsig10l, Rdm1,
Serpind1, Rnase13, Ovch2, Ms4a3, Fzd6, Lrit1, Mynn, Prss27, Pigv, Cavin1, Axin2, Scarf1, Krt6b, Minpp1, Ms4a8a, Yes1, Nek3, Spo11, Asf1a, Med1, Angptl7, Rgs13, Abcb7, Dpy19l2, OR5J2,
Spopl, Actn2, Tnfrsf11a, Tyrp1, Hs1bp3, Tnfsf18, Xpnpep2, Ucp1, Gpr33, Rasgrp2, Myocd, Gnat2, Rgr, CXORF23, OR1L6, Tec, Zfp467, Fancc, Tmtc4, Tbc1d25, Samd11, Slc11a1, Fam151b, KIAA1751, Pygm,
Ifna4, Btn2a2, Frem2, Opn1mw, Cd84, Gpr55, Ednra, Kat2b, Prkag3, CYP4F12, Pygl, Fam180a, C16ORF72, Prdm6, Slc6a18, Mmp27, SLFN12L, Cidea, Pla2g2e, Gpr141, Gc, Cd3g, Serpina11, Dsg4, Ube2t,
Mzt1, Septin1, Rab33a, Scn9a, Wfdc9, Gys2, Smarca4, Bpifb6, Exd1, Sox14, C16ORF78, C11ORF65, Wbp2nl, Sox18, Rnf144a, Lims2, Kel, Pigc, Atoh8, Hpx, Mei4, SLCO1B3, Zfpm2, Pcdh7, Marchf4,
Rag2, Ubqln2, Pgpep1l, Scarf2, Elmod2, Fabp4, Acer3, Stag2, Prkd1, ZNF616, Litaf, Cebpe, Nek8, Ccin, Adgrg6, Rnf111, Tnfrsf14, Ddo, Angpt4, C3ar1, Mcub, Lrig3, Mab21l1, Trim10, Tcf7l2,
Birc3

Down-regulated or lower (300):
Abcd4 Abhd16a Abhd2 Abraxas2 Acads Actg1 Actn4 Adgrl2 Aldh18a1 Alg2 Angel2 Anln Ap2m1 Ap3s1 Apom Arf3 Arhgdia Arhgdig Armc8 Arpc1a Ascc2 Atp11b Rad54l Bag2 Bbox1
Bbs7 Bcat2 Bckdk Bcl2l2 Bid C12ORF10 C17ORF70 C19ORF43 C19ORF47 C21ORF59 C3ORF38 C6ORF203 Cant1 Capza1 Carm1 Cbr1 Cbx5 Ccnh Cd1d1 Cd8b1 Cd99l2 Cdc34 Cdo1 Cfap68 Clip4
Cnot1 Cntn1 Cog2 Col2a1 Comt Cops8 Coro1c Cpsf3 Crh Cs Cyp51 Dbnl Dhcr7 Dhx30 Dlx1 Dnaja4 Dnajb4 Dnajc15 Dpf2 Dtnbp1 E2f3 Ecsit Edf1 Eefsec Egr4
Eif2b2 Eif2b4 Eif2s1 Eif4a3 Eloc Entpd1 Epm2aip1 Ercc4 Erp29 Evi2b Exoc7 Exosc2 F2 Fah Fam162a Fam199x Fdft1 Fdps Fgd2 Fis1 Fkbp3 Ftsj3 Galnt11 Gfi1b Glo1
Gmfb Gng11 Gnpat Gpr137 Gpr85 Gtf2h2 Gtf2i Gtf3c2 Gtf3c5 Gtf3c6 Haus8 Hdac6 Heatr1 Hinfp Hip1 Hlcs Homer2 Hook2 Hsd17b13 Ift52 Ikzf3 Ilf2 Ilkap Ipo13 Isg15
ISY1-RAB43 Kash5 Kcnv2 Kdg4 KIAA0895 Kifc1 Kin Kmt5c Krt23 Kti12 L2hgdh Larp1 Lcmt1 Lgals8 Lig1 Lime1 Lman2l Lmo7 Lrrc57 Mab21l2 Mapre1 Marco Mcrs1 Mef2b Metap1d
Mfsd6 Mical2 Mkln1 Mpnd Mrpl20 Mrpl27 Mrps12 Mrps28 Mrps5 Msx2 Mtmr6 Mybbp1a Myh4 Myo5b MZT2A N4bp2l1 Nab1 Ncstn Negr1 Nhp2 Nit2 Nmb Nme3 Noc2l Nol3
Nr4a2 Nsun2 Ntf5 Nucb2 Nudt1 Odf2l Olfml2b Oma1 Ormdl3 Osgin1 Pafah1b2 Paics Pan3 Pcdh17 Pcgf1 Pcgf6 Pcyox1 Pdgfa Pex5 Pfdn2 Phkb Pkig Plekha1 Pnpla2 Poc1a
Polr3c Ppcdc Prelid3b Prkag2 Prkca Prkcsh Rax Proz Ptdss2 Rab3b Rabl2 Rbm14 Rbm15b Rcsd1 Retreg1 Rexo2 Rfk Rin2 Riox2 Rmnd1 Rnf121 Rnf130 Rpl18a Rpn1 Rps12
Rps13 Rps15 Rps19 Rps7 Saa1 Scnn1g Sec63 Setd5 Sf3a1 Sfrp2 Slc16a4 Slc25a22 Slc26a8 Slc35b2 Sltm Smg5 Smurf1 Snrnp27 Snrpd2 Spcs2 Spryd4 Sptlc1 Srbd1 Syt4 Tbc1d10b
Tbck Tbrg4 Tcta Terf1 Tfcp2 Tfpt Thoc3 Thop1 Thra Tipin Tmed4 Tmeff1 Tmem125 Tmem175 Tmem186 Tmem218 Tmem242 Tmem50b Tmem9b Tmlhe Tomm6 Top3b Tpm3 Tppp3 Trafd1
Trappc2l Trappc5 Trmt5 Ttl Txn1 Txndc5 Txndc9 Ube2a Ube2v1 Ubl4a Ubl5 Usp48 Vkorc1l1 Vps28 Vps37c Vps54 Vps72 Wdr47 Wdr74 Xrcc6 Yap1 Zdhhc20 Zdhhc5 Zfp410 Zmat5
